Organism: Homo sapiens
Source: Enrichr library Jensen COMPARTMENTS
Set type: proteins located in a subcellular compartment
Resource: http://compartments.jensenlab.org/

Genes (51):
- SLC27A5 (solute carrier family 27 member 5)
- CFAP97 (cilia and flagella associated protein 97)
- BRCA2 (BRCA2 DNA repair associated)
- ACE (angiotensin I converting enzyme)
- GRIA3 (glutamate ionotropic receptor AMPA type subunit 3)
- KIF3B (kinesin family member 3B)
- KLC1 (kinesin light chain 1)
- SCGB1D4 (secretoglobin family 1D member 4)
- PKD1 (polycystin 1, transient receptor potential channel interacting)
- PKD2 (polycystin 2, transient receptor potential cation channel)
- CDKN2A (cyclin dependent kinase inhibitor 2A)
- OXTR (oxytocin receptor)
- FPR1 (formyl peptide receptor 1)
- ADTRP (androgen dependent TFPI regulating protein)
- GSC (goosecoid homeobox)
- CA8 (carbonic anhydrase 8 (inactive))
- HNF1B (HNF1 homeobox B)
- PPP1R3B (protein phosphatase 1 regulatory subunit 3B)
- SUMF2 (sulfatase modifying factor 2)
- HTR2A (5-hydroxytryptamine receptor 2A)
- PKHD1L1 (PKHD1 like 1)
- PPP1R3C (protein phosphatase 1 regulatory subunit 3C)
- PSMD4 (proteasome 26S subunit ubiquitin receptor, non-ATPase 4)
- ELOVL2 (ELOVL fatty acid elongase 2)
- KRAS (KRas proto-oncogene, GTPase)
- MRTFA (myocardin related transcription factor A)
- PALB2 (partner and localizer of BRCA2)
- HLA-DQB2 (major histocompatibility complex, class II, DQ beta 2)
- CSAD (cysteine sulfinic acid decarboxylase)
- PPP2CA (protein phosphatase 2 catalytic subunit alpha)
- BRCA1 (BRCA1 DNA repair associated)
- OLIG2 (oligodendrocyte transcription factor 2)
- DYNLT1 (dynein light chain Tctex-type 1)
- SPTA1 (spectrin alpha, erythrocytic 1)
- HRAS (HRas proto-oncogene, GTPase)
- UQCRFS1 (ubiquinol-cytochrome c reductase, Rieske iron-sulfur polypeptide 1)
- RBP1 (retinol binding protein 1)
- RAD51D (RAD51 paralog D)
- COMT (catechol-O-methyltransferase)
- MSH6 (mutS homolog 6)
- IL31RA (interleukin 31 receptor A)
- SIL1 (SIL1 nucleotide exchange factor)
- CPN1 (carboxypeptidase N subunit 1)
- C1S (complement C1s)
- HLA-DQB1 (major histocompatibility complex, class II, DQ beta 1)
- PSAP (prosaposin)
- PKHD1 (PKHD1 ciliary IPT domain containing fibrocystin/polyductin)
- FDPS (farnesyl diphosphate synthase)
- RPS6KB1 (ribosomal protein S6 kinase B1)
- MAFF (MAF bZIP transcription factor F)
- DCPS (decapping enzyme, scavenger)

Set: Ciliary pocket collar
